# GGACCCA

Organism: Gallus gallus
Source: miEAA, miRBase Seed family mature

microRNAs (1):
gga-miR-6570-5p
